Gene set: mitochondrial envelope
Species: Homo sapiens
Database: Harmonizome dataset COMPARTMENTS Text-mining Protein Localization Evidence Scores
Description: The double lipid bilayer enclosing the mitochondrion and separating its contents from the cell cytoplasm; includes the intermembrane space. (Gene Ontology, GO_0005740)
Set type: cellular component
Association: protein-cellular component associations from automated text-mining of biomedical literature
Measurement: association by text-mining

Genes (748):
BAX, CASP3, CASP9, BCL2L1, ANXA5, CASP8, AIFM1, SOD2, PPIF, UCP2, PARP1, STAR, TP53, VDAC1, DIABLO, BCL2, CAT, HK1, EMP2, AKT1, VIM, TOMM40, ADSS2, ENDOG, HPRT1,
DECR1, TIMM23, TOMM20, UCP1, CS, MFN2, XIAP, IMPDH1, TNFSF10, UCP3, DNAH8, GPX1, GPX4, GPX5, TSPO, BCL2L11, MAOB, NT5E, NDUFA1, JUN, CHCHD4, FASLG, HK2, MFN1, APAF1,
VDAC2, DNM1L, INS, PNP, MAPK8, TIMM44, MDH2, MAOA, MDH1, IMMT, UQCRFS1, ATIC, OPA1, DNTT, ATP5PO, ADK, PHB1, SLC25A27, TIMM22, HTRA2, HSPA4, CYB5A, SDHC, GFER, IMPDH2,
ACO2, BIRC5, MGAM, FADD, TIMM10, TNF, OGDH, SDHD, TFAM, VDAC3, APRT, TIMM9, CISD1, CYP2E1, HMOX1, DDIT3, GOT2, SDHB, TAFAZZIN, TIMM50, DHFR, CASP2, GLS2, PPARG, GOT1,
BNIP3, TIMM17A, GLS, DHODH, GMPR2, DNAJC19, AFG3L2, AMPD3, IDH2, ADA, SAMM50, PLA2G1B, PPAT, FECH, SURF1, NT5C2, MAVS, DBI, COQ2, BECN1, MTCH2, TOMM7, FCF1, TIMM8A, GSR,
COX4I1, MTOR, NDUFA5, ADSL, ALB, CARD17P, SDHA, NOS3, HCCS, AMPD1, BID, GMPS, SIRT1, MFF, POMC, GSK3B, CASP6, FDX1, PAM16, PHB2, TOMM5, CCNB1, CPT2, FXN, CCND1,
TIMM13, COX17, CDKN1A, CASP7, PARL, HSD3B1, GAPDH, NNT, IMPA1, HSPD1, PINK1, PISD, PKM, PYGM, PRDX5, SUMF2, SCO2, TXN, PYGB, PYGL, SCO1, BIRC2, NDUFA13, CRYZ, CD4,
PKLR, COQ9, SPG7, NME4, SLC25A20, NQO1, SLC25A6, SPPL2C, HSP90AA1, CRAT, STAT3, GK, IMMP2L, PFKM, KMO, CPT1A, CDC25C, HIF1A, GSTA4, GSTA1, GDAP1, PTGS2, CDK2, BAD, ITPA,
PLSCR3, PC, GSTA3, ETFDH, GSTA2, PTEN, PDSS2, CDSN, TNFRSF10B, PPOX, NOX4, CHCHD3, NRF1, MICU1, TNFRSF1A, UQCRB, ELANE, SUOX, SLC25A10, SLC7A11, SYNJ2BP, CDK4, ESR1, GCLC, COX11,
RHBDL1, CASP10, CYB5B, SLC25A31, ATP4A, BCS1L, GPD2, NDUFS4, ATP12A, CAST, EIF2AK3, ROMO1, BRAP, COX10, BNIP3L, UQCRC2, AMPD2, TKFC, GZMB, LETM1, RIGI, OMA1, BMF, BDH1, TOB1,
SIRT3, CREB1, GSTM2, COX5A, HAX1, STC1, PRKN, ABCB10, DENR, MAPK3, UQCRQ, SLC25A14, CYP11A1, STOML2, KNG1, H2AX, HDAC9, CSN1S1, TMEM70, CALM2, MAP4, UQCR10, IL3, HTT, IGF1,
IPO7, CALM3, CALM1, IMMP1L, MAP2, TYMS, NME3, NFE2L2, AQP8, SIM1, LCLAT1, BIRC3, IDH1, GCG, PPIG, CKMT1B, NDUFS7, SRC, PPARGC1A, C19orf12, G6PD, PARK7, ATG5, SLC25A4, PPARA,
NGF, IPO13, NDUFS8, IL6, MB, TTC19, MAPT, MAPK14, SLC25A37, NME2, NDUFS3, PGS1, SLC8B1, MARCHF5, ALPG, GMPR, OTC, ALPL, ALPP, YME1L1, HSPA9, LDHA, SLC8A1, ATP5IF1, CLEC3A,
DDX21, XDH, AK2, ATF4, CYP2B6, SLC25A3, BDH2, TXN2, AKR1B1, CTSB, CASP4, CLEC2B, CKM, COQ3, SLC25A23, PRDX3, SLC25A19, ABCC8, CKMT2, CLEC10A, EGFR, PRSS3, CYP11B2, COQ4, BBC3,
LDB3, PRODH, ATAD3A, GJA1, AK1, SDHAF1, VCL, COX5B, NDUFB6, DNM1, CDK6, ABCB8, NOS2, GART, FOXM1, IL1B, CMC1, TOMM22, KRAS, MGST1, MRS2, NFKBIA, LEP, CTSS, CHKB,
GPAM, HRAS, GCK, LRRK2, PLA2G6, GLRX2, POLG, TNFRSF10A, CABIN1, LCK, OPA3, ALDH2, TGFB1, RHOD, NECTIN1, CERT1, MPV17, PCNA, UQCRC1, ABCB6, DCK, GDA, APP, SCP2, NDUFS2,
BOC, COX6C, ACADVL, VEGFA, TH, NDUFS6, COQ7, ACHE, MAP1LC3B, TMEM126A, PRELID1, DNAJC15, BCHE, KCNMA1, KCNJ11, AACS, NT5C1A, RHOT1, OAT, XPNPEP1, ITPR1, CKMT1A, SLC25A24, FES, NPR1,
F2, FIS1, CBS, MPO, IGF1R, SFXN3, FN1, NDUFA9, NDUFAF2, HADH, CDK1, NDUFV2, ACBD3, FKBP8, RNF123, LIPE, GUCY2C, NPTX2, HRK, NDUFS1, IL2, ODC1, CFLAR, AK3, KCNA5,
GIMAP5, ZHX2, NDUFV1, AHCY, MDM2, ATF6, XBP1, MTX1, BCL2L2, PTS, KCNJ8, ATP11A, IGLV2-8, FTH1, SLC25A22, SLC25A41, MXD3, PGLS, ICAM1, DDT, SLC2A1, BOLA3, COX15, DUOX2, CDKN2A,
FKBP9, MMD, ACLY, TST, HINT2, AUH, MT1A, OSBP, CYC1, CPS1, PPIA, TGM2, GCLM, FTL, DUSP18, HSPA5, SLC25A11, FKBP6, CHDH, ITPR3, HADHA, JAK2, MCU, FKBP7, FKBP3,
LCP2, COXFA4, CPT1C, MTX2, CD36, PTPA, APOOL, RPS6KB1, CKB, SLC25A25, ABL1, SLC25A47, PLEKHF1, MCL1, NR3C1, BDNF, COX19, ABCG2, SFXN1, MOCOS, MT-ATP8, G6PC1, CDH1, CDKN1B, PRNP,
CD34, AKT2, CIDEC, NDUFA8, FGF21, PGM2L1, LYRM7, IGF2BP2, NOX1, GADD45A, GPX3, BCL2L10, DHX9, ABCB1, TMEM132D, CD40, CD248, TXNRD1, ACP3, WEE1, ESRRA, SLC25A42, AARS2, G6PC3, COX18,
GNRH1, CFD, PRSS50, TOP1, SCARB2, RAC3, DGUOK, RAC1, PLS3, POR, PFKFB3, FASN, MAP3K5, SLC25A21, SCARB1, EDNRB, PNPLA2, SDHAF2, GDF15, FKBP2, CPOX, ATAD3C, FKBP10, IGF2, SLC25A40,
MAP2K4, BAK1, ATP5PB, SLC25A33, NPPA, SIGLEC8, IGKV1-17, FGF2, FOS, RGMB, USP30, PDK2, LYRM1, CISD2, HIGD1A, TP53AIP1, COX20, DCAF12, RYR1, ASS1, MSRA, CHEK1, MIXL1, LDHAL6A, GLUL,
ADO, IRS1, ITK, HSP90B1, SLC25A1, IRF3, MMP9, SSBP1, YARS2, STAT1, SMUG1, DUOX1, COQ6, IKBKB, AKAP1, CDA, SELENOH, FLAD1, FSHR, PNPT1, ITGAM, IFNA1, NDUFB7, SLC25A32, ACSL1,
GLB1, FH, STYK1, ATG7, NUBPL, MX2, PGK1, INSR, CDR2, C1QBP, HSF1, TEAD2, ALKBH7, SIRT4, PSMB4, MTARC1, PRF1, TOMM70, CSF2, PRPS2, CTSD, SIRT5, ATG12, RMND1, FOXP2,
TIMM17B, APOO, GRM4, GPAT2, MLX, CYP24A1, NDUFA6, ITGA2, ACTB, EIF4EBP1, SCCPDH, SLC29A1, STARD4, PTGS1, NCAM1, PRPS1, KEAP1, ERBB2, MTCH1, FKBP5, COL6A1, CERS1, CYB5R3, SLC35F6, P2RX7,
LAP3, NGB, RARS2, FDXR, ACE, DAP, RB1, TRAP1, SLC16A3, CIB1, LOX, HMGCR, PSEN2, THYN1, NDUFB8, NEU4, ADORA1, STK11, CD38, SERAC1, TENT4A, HOPX, SLC25A15, SFMBT1, MYC,
MT2A, MTRFR, NR5A1, ATM, SOCS2, UCN2, ACTG1, TRPV1, GATB, DCDC1, DNAJC24, OSGEPL1, ZBTB10, SLC25A44, NFU1, SLC25A46, SLC25A45, MPC1, MPC2, VARS1, HSD3B2, NIT1, PUS1, ACO1, SLC2A4,
COX7A1, TMEM14A, MTARC2, MYPOP, APOE, IFNB1, BIK, SLC25A28, EDN1, ATP5MJ, TFRC, CA2, LHCGR, CYP1A1, RBMS1, COX6B2, TEC, ZNF205, SLC25A43, GZMH, CD69, GATA4, GZMK
